Organism: Homo sapiens
Source: GenCC gene-disease validity submissions

Genes (1):
- ARAF (A-Raf proto-oncogene, serine/threonine kinase): limited (autosomal dominant, Ambry Genetics)

Disease: diffuse lymphatic malformation
Identifier: MONDO:0015408
